Organism: Canis lupus familiaris
Source: Gene Ontology annotations
Aspect: biological process
Evidence codes: IEA electronic annotation

Genes annotated directly (2):
- A0A8I3MKX3: involved in, IEA
- FFAR2 (free fatty acid receptor 2): involved in, IEA

Further genes annotated to more specific terms (75):
IRS1, CCL5, CRHBP, CHD7, FFAR1, KCNJ11, PAX8, CAPN10, TFR2, ABCC8, GRP, ADCY5, KLF7, FGB, GHRL, GPER1, SRI, PIM3, LEP, GIP, NOS2, RFX6, G6PC2, MLXIPL, ADRA2A,
TFAP2B, SLC9B2, BLK, IL6, SLC2A2, STX4, PASK, TM7SF3, SOX4, FAM3D, ZBED6, DOC2B, MCU, CLOCK, HNF4A, MTNR1B, CRHR1, ADCY8, UCN, SRRM3, TRPM5, FGG, UCN3, SYT7, PICK1,
SIRT4, CHGA, TNF, FFAR4, GCK, HTR2C, GCG, CRH, TCF7L2, NNAT, NLGN2, SCT, ISL1, KCNB1, C2CD2L, STXBP4, ALOX5, LRRC8A, IFNG, IRS2, NR1H4, SSTR5, NR1D1, IL1B, TRH

GO term: regulation of peptide hormone secretion
Any process that modulates the rate, frequency, or extent of the regulated release of a peptide hormone from secretory granules.
Identifier: GO:0090276
Parent terms: is a regulation of peptide secretion; is a regulation of hormone secretion
Regulates: regulates peptide hormone secretion
Child terms with annotated genes: regulation of corticotropin-releasing hormone secretion (1); regulation of insulin secretion (60); regulation of corticotropin secretion (5); regulation of growth hormone secretion (2); regulation of glucagon secretion (6); regulation of somatostatin secretion (2); positive regulation of peptide hormone secretion (36); negative regulation of peptide hormone secretion (15); regulation of thyroid-stimulating hormone secretion (1)
